Set: HDAC3 human
Species: Homo sapiens
Database: Enrichr library TRRUST Transcription Factors 2019
Set type: curated targets of a transcription factor
Resource: https://www.grnpedia.org/trrust/

Genes (24):
GAS2, MMP2, CDH1, VEGFA, PCK2, APOC3, JUN, ULBP1, PRAM1, CXCR4, GTF2I, ALOX5, TNF, GCM1, IFNA1, MBD1, LGALS9, MYC, EGFR, GATA2, GRHL1, CDKN2A, LSS, TLR9
